Disease: central nervous system germ cell tumor
Species: Rattus norvegicus
Database: Rat Genome Database disease ontology annotations
Description: A central nervous system cancer that is characterized by tumors near the pineal gland, the pituitary gland and the tissue just above it, develops from mismigrational pluripotent embryonic cells that remain in the brain after birth, has material basis in abnormally proliferating cells derives from germ cells.
Identifier: DOID:4439
Synonyms: central nervous system germ cell tumour; germ cell tumor of the CNS; germ cell tumour of the CNS
Parent terms: is a germ cell cancer; is a central nervous system cancer
Child terms with annotated genes: central nervous system neuroblastoma (2); central nervous system germinoma (1)
Evidence codes: ISO sequence orthology

Genes annotated directly (3):
- Cbl (Cbl proto-oncogene): ISO from ClinVar PMID:19387008
- Raf1 (Raf-1 proto-oncogene, serine/threonine kinase): ISO from ClinVar PMID:17603482
- Rras2 (RAS related 2): ISO from ClinVar PMID:25741868

Further genes annotated to more specific terms (3):
Akt3, Kit, Dis3
